# DNA polymerase activity

Organism: Saccharomyces cerevisiae S288C
Source: Gene Ontology annotations
Aspect: molecular function
Evidence codes: EXP inferred from experiment; IEA electronic annotation

Catalysis of the reaction: a 2'-deoxyribonucleoside 5'-triphosphate + DNA(n) = diphosphate + DNA(n+1).

Genes annotated directly (5):
- POL1 (DNA-directed DNA polymerase alpha catalytic subunit POL1): enables, EXP PMID:22119860; IEA
- POL2 (DNA polymerase epsilon catalytic subunit): enables, EXP PMID:22119860; IEA
- POL3 (DNA-directed DNA polymerase delta POL3): enables, EXP PMID:22119860; IEA
- POL5 (DNA-directed DNA polymerase): enables, EXP PMID:12093911; IEA
- RAD30 (DNA-directed DNA polymerase eta): enables, EXP PMID:9974380; IEA

Genes annotated directly: enables, IEA (51):
- YJL113W (gag-pol fusion protein)
- YJR029W (gag-pol fusion protein)
- YOR343W-B (gag-pol fusion protein)
- YGR027W-B (gag-pol fusion protein)
- YBL100W-B (gag-pol fusion protein)
- YJR027W (gag-pol fusion protein)
- YPR158W-B (gag-pol fusion protein)
- YLR227W-B (gag-pol fusion protein)
- YFL002W-A (gag-pol fusion protein)
- YGR109W-B (gag-pol fusion protein)
- YHR214C-B (gag-pol fusion protein)
- REV3 (DNA-directed DNA polymerase)
- YGR161C-D (gag-pol fusion protein)
- YLR157C-B (gag-pol fusion protein)
- YDR034C-D (gag-pol fusion protein)
- YPR158C-D (gag-pol fusion protein)
- YDR210W-B (gag-pol fusion protein)
- MIP1 (DNA-directed DNA polymerase gamma MIP1)
- POL4 (DNA-directed DNA polymerase IV)
- YPL060C-A (gag-pol fusion protein)
- YMR050C (gag-pol fusion protein)
- YPR137C-B (gag-pol fusion protein)
- YBR012W-B (gag-pol fusion protein)
- YER160C (gag-pol fusion protein)
- YOL103W-B (gag-pol fusion protein)
- YHL009W-B (gag-pol fusion protein)
- YAR009C (truncated gag-pol fusion protein)
- EST2 (telomerase reverse transcriptase)
- YLR035C-A (gag-pol fusion protein)
- YMR045C (gag-pol fusion protein)
- YML045W (gag-pol fusion protein)
- YPL257W-B (gag-pol fusion protein)
- YBL005W-B (gag-pol fusion protein)
- POL31 (DNA-directed DNA polymerase delta subunit POL31)
- YDR261C-D (gag-pol fusion protein)
- YGR161W-B (gag-pol fusion protein)
- YER138C (gag-pol fusion protein)
- YDR210C-D (gag-pol fusion protein)
- YDR098C-B (gag-pol fusion protein)
- YLR410W-B (gag-pol fusion protein)
- YNL054W-B (gag-pol fusion protein)
- YOR142W-B (gag-pol fusion protein)
- YNL284C-B (gag-pol fusion protein)
- YDR261W-B (gag-pol fusion protein)
- YIL082W-A (gag-pol fusion protein)
- YML039W (gag-pol fusion protein)
- YCL019W (gag-pol fusion protein)
- YGR038C-B (gag-pol fusion protein)
- YDR316W-B (gag-pol fusion protein)
- YDR365W-B (gag-pol fusion protein)
- YOR192C-B (gag-pol fusion protein)

Further genes annotated to more specific terms (8):
- POL32 (DNA polymerase delta subunit POL32)
- AI1 (intron-encoded reverse transcriptase aI1)
- REV7 (Rev7p)
- DPB2 (DNA polymerase epsilon noncatalytic subunit)
- AI2 (intron-encoded reverse transcriptase aI2)
- TLC1 (ncRNA)
- REV1 (deoxycytidyl transferase)
- POL12 (DNA-directed DNA polymerase alpha subunit POL12)

Identifier: GO:0034061
Parent terms: is a nucleotidyltransferase activity; is a catalytic activity, acting on DNA
Child terms with annotated genes: DNA-directed DNA polymerase activity (59); RNA-directed DNA polymerase activity (50)
